hsa-miR-607
Homo sapiens, Harmonizome dataset TargetScan Predicted Conserved microRNA Targets

microRNA 607. microRNAs (miRNAs) are short (20-24 nt) non-coding RNAs that are involved in post-transcriptional regulation of gene expression in multicellular organisms by affecting both the stability and translation of mRNAs. miRNAs are transcribed by RNA polymerase II as part of capped and polyadenylated primary transcripts (pri-miRNAs) that can be either protein-coding or non-coding. The primary transcript is cleaved by the Drosha ribonuclease III enzyme to produce an approximately 70-nt stem-loop precursor miRNA (pre-miRNA), which is further cleaved by the cytoplasmic Dicer ribonuclease to generate the mature miRNA and antisense miRNA star (miRNA*) products. The mature miRNA is incorporated into a RNA-induced silencing complex (RISC), which recognizes target mRNAs through imperfect base pairing with the miRNA and most commonly results in translational inhibition or destabilization of the target mRNA. The RefSeq represents the predicted microRNA stem-loop. [provided by RefSeq, Sep 2009] (NCBI Entrez Gene Database, 693192)

Link: http://www.targetscan.org/cgi-bin/targetscan/vert_70/targetscan.cgi?mirg=hsa-miR-607
Set type: microRNA
Association: target gene-microRNA associations predicted using conserved miRNA seed sequences
Measurement: association by computational motif search

Genes (1358):
SPTA1, TSPAN12, IGIP, DOCK5, TMEFF2, MKRN3, LRRIQ3, MAMDC2, GAL3ST4, TFAP2E, IL12A, IFI16, JMY, RNF149, ZNF644, SLIT2, METTL16, LARP4B, MDH1B, TSFM, MSI1, ZBTB39, TMEM70, TNFAIP3, MYCT1,
GABRA2, BCL7B, CNTNAP3B, SUZ12, THAP6, PRMT3, PPP3R1, CDH6, SLCO1B3, ARFGAP3, MSX1, CXCL14, TCF24, GSR, ABCB10, KIF5C, HPSE, RAG1, CHMP5, PECR, CCNA2, TSPAN13, SYNPO2, IGF1, AQP9,
PRKACA, MMRN1, TENM1, ATG4C, VPS26A, TRMO, SENP6, ZNF793, CRPPA, GYPC, CYP2U1, LEPR, LHFPL6, EGFR, ZCCHC2, ENPP2, KLF15, NDUFS1, ERI2, MIB1, ARMC2, GTF2B, SPRY2, DLGAP1, MAP1B,
MYLK3, TAGAP, ACSBG1, RBM20, SERINC1, HHAT, DUS4L, CD302, FAM114A2, GNB5, NPL, GMPR2, SDK2, RMI1, LY75-CD302, ZNF451, MTHFD1L, COA1, LIX1L, ATXN1, THAP2, PRICKLE2, SCCPDH, MED13L, CTBS,
ARL5A, FAM124A, CFTR, PCBP1, C2orf69, C2orf68, ARHGAP17, PRRC2C, AK7, PCID2, PABIR2, PAH, EPHA4, ITGB8, SAMD8, MAMLD1, SSR3, PDXDC1, DDHD1, UBE3C, VCF1, ONECUT1, AP4E1, EGLN1, ACTR3,
VAMP4, SNAP29, LRRC58, LMO7, NAB1, C1orf56, DNAJC3, AFDN, PTPRF, CCR6, MEDAG, MEX3B, RUNX2, BDP1, CNOT8, SLC35A3, SLC18B1, CCND2, MGAT4A, LIN9, USP1, PTPN11, ZFHX4, AGAP1, PRR32,
GDAP2, AEBP2, NIPAL1, JAKMIP2, DHX15, GCOM1, QSOX2, EVA1A, SYPL2, WASHC4, DMAC2L, PRP4K, SLC71A2, C17orf75, ZNF648, DKK2, PFKFB2, SMCO4, FGF7, ANKRD49, SPAG6, NUDT11, ZNF518A, RETSAT, KDM3B,
SRSF4, POLR2M, SIN3A, UBLCP1, SRP9, SOCS7, GPR88, DIP2B, SELENOT, ZNF112, RAB6B, USP15, TSPYL4, TRAK1, LIN7A, DNA2, FOXP1, FZD6, SLC24A4, ACKR3, IFNG, ALKAL1, TET2, EEF1AKMT2, ANKRD44,
CHD9, NECAP1, PSIP1, SEPSECS, FBXO4, MID2, CSMD2, TMF1, FGL1, UQCRFS1, NUAK1, ELAVL2, OAT, SLC12A2, ABHD13, CNTN4, ZNF608, GTF2I, ARX, UNC5D, NADK2, RIF1, HOXA7, ZNF277, CHKA,
KLF6, SYPL1, FBXO36, FUT8, GPNMB, CASK, CDK5R1, OSMR, INTS6, JCHAIN, CDK13, PRKAA2, DYNC2H1, G6PC1, LRRC2, DCUN1D5, MAP7D3, JRKL, BLOC1S4, DTL, ERBB4, E2F3, PEX3, TRIM67, CLDN8,
KCNG3, RANBP9, TLCD4, PHLDB2, MTMR12, SANBR, HIVEP2, ASB7, SERPINB8, FOXF1, CTSE, TCERG1, CEMIP, ACO1, KPNA6, TMPO, LIMS1, TFDP2, CDC14B, DCAF10, GPRIN3, RNF4, ATP8B4, CSNK1E, GSKIP,
SPICE1, CCNB1, RAB12, IMPA1, SOX2, PEX2, PPIL6, TOMM34, CEP135, MCFD2, SLC18A2, DDI1, AFF4, TEX15, NRIP1, WDR44, SPATS2L, ENDOD1, ZNF217, PDE5A, NRG3, SPAG9, B3GNT9, FAXC, USP53,
GABRA4, SRP19, TP53RK, KIAA0232, COX7B, KLHL31, C3orf80, UTS2, CHUK, MOSPD1, EFNB3, DYNC1I1, SMU1, SLC17A8, MAB21L1, MAB21L3, PEBP1, PEDS1-UBE2V1, PLOD2, FLT1, PRSS23, UGGT1, CLCN6, TNFAIP8, UBE2V1,
MEGF9, GJA1, RS1, GSPT2, CNTFR, ABHD10, GIPC2, CIP2A, RALBP1, CD28, WDR5, NRK, KRT1, IMPACT, ETS2, ST8SIA4, C1orf174, UBASH3B, CAND1, SP8, ACTR8, GABPA, FGFR4, WASF1, CCDC141,
PDIA6, CFL2, CRLF3, NAA30, F5, PDCD6IP, DPY19L4, N4BP2L1, TTC17, SERINC5, ZBTB8A, ZHX3, ANKRD13C, RELCH, FUT9, DDX52, RPRD2, DHX36, CXCL2, HEXIM1, MN1, YTHDC2, HLCS, AZI2, COG2,
COMMD2, KCNQ3, KIAA1210, RNF128, BPNT2, PNPO, CDH11, PLEKHS1, CYBB, DDX5, CTNND2, MYSM1, U2SURP, SNTB1, VEPH1, ENPP1, ELF2, GSPT1, TBL1XR1, HCFC1, CRYZL1, FECH, ZNF516, RBM25, ZNF146,
PLRG1, DNAJB7, IRX2, SSH2, HP1BP3, LMO3, TMEM245, FGL2, EIF4A2, MAPKAP1, PGRMC2, PRRC2B, HAND2, PROSER2, RNLS, SPIRE1, GPAM, TULP4, LPAR4, DAZAP2, PUM1, CILK1, GNG12, PCGF1, CPSF6,
ARRDC3, CXCL1, MARCHF7, NEK1, FA2H, PIGK, MPPED2, TRMT9B, HDAC8, TM7SF3, ZP4, SLITRK4, DENND4C, SAXO6, SMCR8, SENP5, NNT, PCBD1, ZNF667, ZNF746, SOX3, E2F6, RALGPS1, CXCL12, MTMR9,
PHLPP2, FDFT1, LRP2BP, KCNT2, COQ5, HNRNPD, HSPA13, SMAD5, ARHGAP20, APPL1, FNIP1, LRATD2, ICA1L, PALS1, NIP7, NIPSNAP3A, PDE6A, RNF13, NAMPT, RERE, POP1, PCMTD2, UBE4B, CASQ2, ERF,
MAPK1, CHRAC1, HMGCS1, G0S2, ARHGEF2, MIS18A, DGKB, SLC44A1, ICOS, SP7, ADAMTS9, SEPTIN2, KLF13, TLE3, ASRGL1, FAT3, EXT1, PISD, NCKAP1, CNST, WWC3, SOX10, DNM3, RBMS3, LGSN,
KCNQ5, PHOX2A, HOXA11, FUBP1, SORBS1, HOXA3, IST1, ANP32A, MBTD1, RAB29, HOOK1, STXBP5L, ATP2C1, MAN1A2, DPYSL2, TSHZ3, NAPB, TMEM35A, ARHGEF12, ARMC1, CACNA1D, QRFPR, FREM2, CELF1, ROBO1,
ARK2N, TRPS1, ZC3H11A, ZSWIM6, HAPLN1, CCNT2, COG5, SCN7A, NLK, LDB3, TRPC1, PLEKHA8, NFKBIZ, DDHD2, SGPL1, NUS1, CHFR, ACAN, MED12L, EXOC2, TDRD6, PLSCR4, LBH, ATP1B1, KPTN,
SLC6A6, ENAH, PLEK, CXorf38, FLRT2, CHERP, YRDC, CDO1, PTBP2, REEP3, TRAF6, CCNYL1, SURF4, UBE2Q1, HMGN2, SNRPA1, INHBB, PLEKHG7, PLPPR5, FAABTP, FBXW11, RNMT, SOCS4, MIGA1, NCAPD3,
AKAIN1, DARS2, STAT1, ERO1A, SLC37A1, PURB, MYCN, BICRAL, BMP2, MICOS10, ATP11A, COL4A3, KLHL32, GNAI2, POGLUT1, CAPRIN1, ORC4, TSPAN2, ITGA2, PTPN14, CASD1, SORCS3, GLG1, BCLAF3, UBQLN2,
ANGEL2, TOP2B, BCAT2, SUSD6, KCNE3, PLD5, DENND5B, MEF2D, PKMYT1, MBD6, PRKN, CXADR, NIPBL, RIMS3, RPA4, NMD3, DFFB, ARFGEF2, SLC24A2, FAM53C, SYTL5, CCNY, ANXA4, GCN1, PPIP5K2,
SETD5, SETD7, RNF38, ZBTB33, MARCHF3, RWDD4, WDR82, KDELR2, CISD1, TMEM170B, ADCY9, BPNT1, NOTCH4, CFAP418, SLC38A1, CHRNA5, SCD, SULF1, ZMYND15, ENC1, CPAP, STEAP2, RYBP, SZRD1, IRAG1,
KDM4A, ZNF521, NR1D2, FKBP14, ONECUT2, HMG20A, TUSC1, COX18, LCORL, ARHGAP32, C1orf52, RBM11, TMEM97, PI4KB, FAM193A, PKIA, ZC3H14, SYNRG, PPP1R12B, PGM2L1, ANK1, DOCK3, ZNF770, KHDC4, SLC35F5,
OSTM1, PDE7A, RAB5B, STUM, OLFML1, UBL3, ACBD5, SLTM, SLC25A25, SRP68, GFPT1, RAB14, VSX2, DNAL1, BLCAP, CPEB3, ATP7A, KCTD18, ARL3, FAM135B, TMX3, NDFIP1, TCF12, MSRB3, ISLR2,
STK35, LARP4, FERMT1, BICDL1, IQCK, SETBP1, CSNK1G1, ACTN1, PBLD, MDGA2, MIDEAS, EFHC1, PRNP, ZFYVE16, MYOZ2, COL8A2, BCL9L, IGSF3, KIAA1217, LRRK2, PDAP1, STAMBP, FASN, ZNF706, PKD2,
FBXO30, MBOAT2, DCAF12L1, ACVR2B, MB21D2, PARP11, SIRT1, PAX6, JAG1, CPNE4, SNX21, STXBP1, PRELID3B, GMCL1, BCL11A, CNEP1R1, KIAA2013, BIN1, CHL1, CCSER2, GGPS1, IRF2BPL, INSIG1, USP54, KIAA0408,
ACVR1C, ID1, RNF144A, TMEM106B, FKBP9, PANK1, STOM, C3orf62, HSPA4L, LRRC4, VTI1A, DAB2, RECK, KLHL27, CD36, BDNF, NOVA1, PCGF3, OSGIN2, PRKCA, MACROD2, CKAP2, MAPKBP1, ZNHIT6, CIROZ,
MYCL, QTRT2, TMEM39A, PAK6-AS1, CORO1C, SLC16A9, TTC39C, SEPTIN9, ELAVL4, PTPRB, RANBP2, RBM47, NKIRAS1, RMDN2, OLR1, PIK3R1, REEP1, UBE2B, BACH1, TOMM70, FBXO9, ZCCHC8, GPM6A, PAPOLB, ALG2,
BLOC1S6, GTPBP10, PTPRD, PRR18, GNE, HS6ST3, EGR3, TBC1D15, BAG4, EXOC8, LCOR, ELAVL1, PTGFRN, SMC5, HOXC13, C9orf78, SYT9, PCSK1, PEG3, BMP3, C1orf21, LDLRAP1, MED17, ESRRB, IL17RD,
SMARCAD1, TARS1, ARL13B, CLYBL, RNF126, NIPAL2, CCSAP, EGLN3, BPTF, IGF2BP3, RAP1GDS1, ARL5B, RB1CC1, ANKRD13A, PIP5K1A, TRIM7, DORIP1, SYNM, FBXL5, SFMBT2, TLK2, LUC7L2, MBLAC2, MIER2, NHSL1,
PHTF2, DIP2A, MIA3, NDC1, FNDC3B, TJP1, PER3, SENP1, PTPRJ, CDK6, PRKCE, BAZ2A, SHC4, FAM133B, GPX8, CPEB1, FMR1, KRIT1, SPHKAP, TMEM65, TRERF1, GNG3, MAFB, ANKRD12, FANCD2,
ARHGAP35, CACNA1A, TERF2IP, WDR36, NUBPL, DPY19L3, GOLM1, PHACTR2, UNC5C, ILF3, AFF3, CYP26B1, TMEM135, CLRN1, CD44, THSD7A, METTL4, SSX2IP, VSNL1, EEPD1, GNS, SRSF12, IFRD1, SAR1B, GMNC,
EFNA5, MIER1, ERCC6L2, POU2F3, ZC3H6, DAZL, OSER1, METTL15, RNF2, PRPF40A, MFSD6, SIK3, RBBP9, PPM1H, RING1, LDLRAD3, ZFPM2, ULK2, CDC27, CACYBP, DDX21, CDKN1B, GLYR1, SYNJ2, SLC25A12,
ARID2, ENKUR, SLC1A3, SATB2, CLUH, SLC6A15, EPB41L4A, OSBPL9, TENT5A, MTDH, PRKRIP1, GK5, MEIS1, POLR3A, DCLK1, AXIN2, HOXB3, SP3, PBX1, STX3, TEC, STK17B, ATP2B2, UBE2J1, HTR1F,
ZNRF1, ARL6IP5, TTC33, ADAMTS17, CACUL1, ZBTB44, DDIT4L, SLC5A1, KLF12, HNRNPA2B1, FGF12, STAG3L4, GK, ERC2, CACNA1B, TNKS, TIMM17B, MSX2, TEAD1, PTPN21, BICRA, ZNRF2, PDCD4, SLC10A7, SP5,
RBM12, PLEKHA1, TFEC, VPS13C, DSN1, RORC, KDM5B, PRELID2, FOXJ3, CCDC85C, TMTC1, ZNF26, EHF, MAN1A1, ZNF365, CCDC6, UCHL5, ACAP2, EIF2S3, MAP3K2, TOMM20, PRDM16, SBF2, SMARCA1, SNIP1,
RFWD3, DDX3X, ENTPD1, JAK2, PSMD5, ACVR2A, FZD7, DZIP3, NIBAN1, LRRC8A, YARS1, ZNF423, YAF2, NEK7, NR2F2, EIF1AD, FBXW4, GOSR2, SBSPON, CRKL, ZNF148, SYN2, SLC8A2, RHOU, RBM18,
LIX1, TMEM132B, UQCRB, GNB1, DTNA, ADAMTS5, CLOCK, RNF144B, POU4F1, SLC25A36, TBC1D12, AK3, STRN, PRKAA1, ERLIN2, MEF2C, CELF4, TRPC5, NLGN4Y, TCEANC2, CCDC186, SMAD2, CDC50B, GRPEL2, H1-10,
CLTC, PTP4A1, PAPOLG, FAM13A, TRAPPC8, KIF3A, CUX1, ZKSCAN5, NUDT12, LRRC10B, P2RY14, CAMTA1, NTSR1, KANK2, GLCE, AKAP5, NFATC3, WIPF1, POU2F1, TSPAN3, DPY19L2, SPART, ENTPD7, UBE2L3, TMCC1,
ABHD5, MXD1, MLLT1, TMEM164, ZNF831, SYT6, SMIM13, BRWD3, RIMS2, MCTS1, ZKSCAN1, RIOX2, EFR3A, ANKRD40, ATG14, UNC13B, PI15, MGA, NLGN4X, ILDR2, SDC2, GRIA2, MARCHF1, TOR1AIP2, AGPS,
FSD1L, SH2D4B, FRS2, CD83, PIK3R3, MYNN, IKZF1, TPM3, MLEC, DIXDC1, CNOT2, FAM107B, SMPD3, NEGR1, TMEM50B, FGF5, PRDM13, ATXN7, TM9SF3, VPS36, DENND6A, CCDC88A, LCA5, INO80D, DTX4,
ZFP3, NAPEPLD, ADGRL4, GARRE1, MDFIC, EML6, GOLGA3, KHDRBS1, DNAJC6, PKNOX1, SH3PXD2A, ANAPC16, SLC2A4, AP1S3, TAFA5, NPR3, ATP13A3, RBMS1, FOXN2, PPP3CA, LRP6, ZFTA, IL17D, DIRAS2, PDK3,
ITCH, FRYL, NAALADL2, ZNRF3, RBFOX1, ALDH1L2, CALML4, JCAD, KSR1, COL4A4, MBNL1, HSDL2, TTYH2, DNAJC21, TIMP3, ATXN7L3, KMT2D, SEC23IP, AKAP6, VCPIP1, GGA2, HNRNPA3, TMEM33, PLCL1, KLF9,
ATP6V0A2, KIAA1143, FZD3, CREB5, ZSCAN25, POPDC1, GNAI3, ALG10B, GPR85, RIC1, TM2D2, SPIN1, STAM2, SERTAD2, ATP2B1, MAP3K20, SPTY2D1, PCDH19, SHOX2, SSH1, CDK19, UBE2H, NAA15, PEX13, YOD1,
ZMAT3, SPRED1, UBE2Z, PGAP1, CCDC68, LYRM7, MAF, OCLN, PELI2, SLAIN2, PAG1, PAQR3, GID4, PUS7L, FAM76A, SMAD3, ZNF740, SRSF1, ICE2, RTF1, JADE3, LRPPRC, MTCL3, MOB1B, FOXP2,
ETV1, RAP2C, QKI, ZEB2, DOK6, LNPK, EEIG2, KLHL8, SNX27, CYP4V2, PPP1CB, USP46, MYLK4, PGR, CHST11, KLHL24, ELK4, SLC31A1, NMT2, XYLT1, TET3, NKD1, PRKAB2, BMPR2, BTG1,
SEL1L, EIF5A2, CMTM4, MYEF2, DICER1, OPCML, CEP85L, MCL1, SHISAL1, PEG10, RUNX1T1, MCTP2, FBXW2, ZDHHC9, CNR1, SRCIN1, MMAB, TMEM242, CREBZF, KCTD12, AFF2, CAMK2D, NFAT5, TARDBP, SP1,
TXLNB, SH3TC2, THRB, HIPK2, ZNF322, MOB3B, WIPF2, SPATA13, COPS2, NUFIP2, SSPN, IL6ST, SLCO4C1, KCNJ2, RBM14, PRRG4, CHIC1, KDM5A, LPGAT1, COL26A1, SLC30A7, BCL2L15, TAPT1, EPS15, SCAI,
MBNL3, TAOK1, PPM1A, GLDN, GNL3L, KLF3, ACTR2, TMEM181, IRF2BP2, GATAD2B, PHIP, NFASC, PCNX1, REST, TADA2B, ARHGAP26, PPP1R3B, TSHZ2, GPR26, RNF169, GPR180, GCNT1, SHANK2, DCX, NSL1,
CPD, MTX3, PRTG, RAP2B, PPP1R9A, SLC26A2, APOOL, BCL2, SAMD5, ZFP91, GPR12, VAPB, RPRD1A, ST8SIA2, STRBP, THSD4, KSR2, AKAP13, RBBP4, VGLL3, ELAPOR2, LSM8, RBM27, ZDHHC21, ATXN7L3B,
TTC9, ERC1, KLHL28, SELENOI, IRAK3, GFRA1, L2HGDH, RAB3B
